Organism: Homo sapiens
Source: miEAA, miRBase Pubmed precursor

microRNAs (27):
hsa-mir-1273h hsa-mir-1537 hsa-mir-1908 hsa-mir-1910 hsa-mir-412 hsa-mir-4433b hsa-mir-450a-1 hsa-mir-5189 hsa-mir-548j hsa-mir-605 hsa-mir-619 hsa-mir-627 hsa-mir-6516 hsa-mir-7843 hsa-mir-7844 hsa-mir-7845 hsa-mir-7846 hsa-mir-7847 hsa-mir-7848 hsa-mir-7849 hsa-mir-7850 hsa-mir-7851 hsa-mir-7852 hsa-mir-7853 hsa-mir-7854
hsa-mir-7855 hsa-mir-7856

microRNA set: 23226537
